Drug targets in DrugBank (Homo sapiens), drug, status and target genes

Capromorelin (status not stated): GHSR
Echinacoside (experimental): GHSR, AR
Ibutamoren (status not stated): GHSR
Ipamorelin (status not stated): GHSR
Macimorelin (approved): GHSR
PF-5190457 (status not stated): GHSR
Pralmorelin (status not stated): GHSR, PGD
Ulimorelin (status not stated): GHSR
Tirzepatide (approved): GIPR, GLP1R
Caprylic alcohol (status not stated): GJA1
Calystegine B2 (experimental): GLA
Migalastat (approved): GLA
Pegunigalsidase alfa (approved): GLA
Lactose (approved, experimental): GLB1, LGALS3, GLTP, GLT6D1
SOT-107 (status not stated): GLIPR1
S-(N-hydroxy-N-iodophenylcarbamoyl)glutathione (experimental): GLO1
S-P-Nitrobenzyloxycarbonylglutathione (experimental): GLO1
S-benzylglutathione (experimental): GLO1, GSTA1
methyl 4-(2,3-dihydroxy-5-methylphenoxy)-2-hydroxy-6-methylbenzoate (experimental): GLO1
Albiglutide (approved): GLP1R
Avexitide (status not stated): GLP1R
Dulaglutide (approved): GLP1R
Efpeglenatide (status not stated): GLP1R
Exenatide (approved): GLP1R
Glutazumab (status not stated): GLP1R
Liraglutide (approved): GLP1R
Lixisenatide (approved): GLP1R
Orforglipron (status not stated): GLP1R
PF-06882961 (status not stated): GLP1R
Pramlintide (approved): GLP1R, RAMP2, CALCR, RAMP3, RAMP1
Semaglutide (approved): GLP1R
Taspoglutide (status not stated): GLP1R
Teduglutide (approved): GLP2R
GW 468816 (status not stated): GLRA1
Gavestinel (status not stated): GLRA2, GLRB, GRIN1, GLRA1, GLRA3
Ginkgolide A (nutraceutical): GLRA2, GLRB, GLRA1, GLRA3
Lindane (approved, withdrawn): GLRA2, PGR, GLRB, GABRB3, NR1I2, GABRB1, GLRA1, GABRR1, GLRA3, ESR1
Picrotoxin (experimental): GLRA2, GLRA1, GABRR1, GLRA3, GABRA1
Strychnine (experimental): GLRA2, GLRB, GLRA1, GLRA3
Taurine (approved, nutraceutical): GLRA2, GLRB, GRIN2B, GABBR1, GLRA1, GLRA3, GABRA1
